# protein binding

Organism: Candida albicans SC5314
Source: Gene Ontology annotations
Aspect: molecular function
Further genes annotated only to more specific terms: 381
Evidence codes: IDA direct assay; IPI physical interaction

Binding to a protein.

Genes annotated directly (21):
- ADH1 (Adh1p): enables, IPI with UniProtKB:P00747 PMID:12622818
- AHR1 (Zn(II)2Cys6 transcription factor AHR1): enables, IPI with CGD:CAL0001975 PMID:21299649
- ALS5 (Als5p): enables, IPI with UniProtKB:P02751 PMID:10531265
- CAALFM_C207640WA (uncharacterized protein): enables, IPI with CGD:CAL0000191779 PMID:25548150
- CAT1 (catalase A): enables, IPI with UniProtKB:P00747 PMID:12622818
- CMI1: enables, IDA PMID:39084229
- ENO1 (phosphopyruvate hydratase): enables, IPI with UniProtKB:P00747 PMID:12867553
- FBA1 (fructose-bisphosphate aldolase): enables, IPI with UniProtKB:P00747 PMID:12622818
- GPM1 (phosphoglycerate mutase): enables, IPI with UniProtKB:P00747 PMID:12622818
- NGS1 (Ngs1p): enables, IPI with CGD:CAL0000192709 PMID:27694804
- PGK1 (phosphoglycerate kinase): enables, IPI with UniProtKB:P00747 PMID:12622818
- PRA1 (Pra1p): enables, IPI with UniProtKB:P08603, UniProtKB:P00747 PMID:19850343
- REP1 (Rep1p): enables, IPI with CGD:CAL0000182028 PMID:27694804
- RVS161 (amphiphysin-like protein): enables, IPI with CGD:CAL0000200028 PMID:25548150
- RVS162 (Rvs162p): enables, IPI with CGD:CAL0000196693 PMID:25548150
- RVS167 (amphiphysin): enables, IPI with CGD:CAL0000193274 PMID:25548150
- TDH3 (glyceraldehyde-3-phosphate dehydrogenase (phosphorylating)): enables, IPI with UniProtKB:P00747 PMID:12622818
- TEF1 (translation elongation factor EF-1 alpha): enables, IPI with UniProtKB:P00747 PMID:12622818
- TIP120 (Tip120p): enables, IPI with CGD:CAL0000107 PMID:22080453
- TSA1 (thioredoxin peroxidase): enables, IPI with UniProtKB:P00747 PMID:12622818
- YBP1 (Ybp1p): enables, IPI with CGD:CAL0006368 PMID:23706023

Identifier: GO:0005515
Synonyms: protein amino acid binding
Parent terms: is a binding
Child terms with annotated genes: SNARE binding (16); fibronectin binding (3); signaling receptor binding (5); calmodulin binding (6); cytoskeletal protein binding (76); transcription factor binding (16); enzyme binding (95); protein domain specific binding (1); clathrin binding (9); cyclin binding (1); kininogen binding (5); heat shock protein binding (22); translation initiation factor binding (13); ubiquitin-like protein binding (22); GTPase activating protein binding (1); histone binding (27); identical protein binding (9); laminin binding (2); phosphatidylinositol 3-kinase binding (1); dynein light chain binding (1); dynein heavy chain binding (1); dynein intermediate chain binding (2); protein dimerization activity (61); calcium-dependent protein binding (1); cell adhesion molecule binding (6); protein kinase A binding (1); protein-folding chaperone binding (20); phosphoprotein binding (2); misfolded protein binding (4); dynein light intermediate chain binding (1); translation elongation factor binding (1); cullin family protein binding (4); modification-dependent protein binding (7); splicing factor binding (1)
